Organism: Homo sapiens
Source: Enrichr library Virus-Host PPI P-HIPSTer 2020
Set type: human proteins that interact, or are predicted to interact, with a virus or viral protein
Resource: http://phipster.org/

Genes (22):
- APP (amyloid beta precursor protein)
- ATM (ATM serine/threonine kinase)
- BAG3 (BAG cochaperone 3)
- CDK2 (cyclin dependent kinase 2)
- CSNK2A1 (casein kinase 2 alpha 1)
- EP300 (EP300 lysine acetyltransferase)
- ESR1 (estrogen receptor 1)
- GRB2 (growth factor receptor bound protein 2)
- HSPA4 (heat shock protein family A (Hsp70) member 4)
- NEDD8 (NEDD8 ubiquitin like modifier)
- PLS3 (plastin 3)
- RAD23B (RAD23 nucleotide excision repair protein B)
- SFN (stratifin)
- SRC (SRC proto-oncogene, non-receptor tyrosine kinase)
- STAT1 (signal transducer and activator of transcription 1)
- STAT3 (signal transducer and activator of transcription 3)
- YWHAB (tyrosine 3-monooxygenase/tryptophan 5-monooxygenase activation protein beta)
- YWHAE (tyrosine 3-monooxygenase/tryptophan 5-monooxygenase activation protein epsilon)
- YWHAG (tyrosine 3-monooxygenase/tryptophan 5-monooxygenase activation protein gamma)
- YWHAH (tyrosine 3-monooxygenase/tryptophan 5-monooxygenase activation protein eta)
- YWHAQ (tyrosine 3-monooxygenase/tryptophan 5-monooxygenase activation protein theta)
- YWHAZ (tyrosine 3-monooxygenase/tryptophan 5-monooxygenase activation protein zeta)

Gene list: Bundibugyo ebolavirus minor nucleoprotein (gene: VP30)
